PMC8863667-Table 1.docx-0-GSE23308 WT VS MINERALCORTICOID REC KO MACROPHAGE CORTICOSTERONE TREATED DN 3
Homo sapiens, Enrichr library Rummagene signatures

Study: PMC8863667, GSE23308
Set type: gene sets mined from supplementary tables of open-access papers
Resource: https://rummagene.com/

Labelled down (38):
SLC16A1, RAMP2, PHLDA1, RBM22, RNF14, PGK1, RNF149, PRKG2, RND3, SH3BP1, SEPTIN11, PRPF38B, SECISBP2L, RAN, RIPK3, SEC11A, SEPTIN7, PROSER1, PSPC1, RAB20, PGK2, RWDD4, SAV1, PGLYRP2, SAMD4B,
PSMD7, POFUT2, RAP1GDS1, RLF, PGP, RRAD, RBPMS2, SEC24B, PYCARD, PIN1, SEMA3F, SF1, PHGDH
